TRAPPC14 (Homo sapiens): relations recorded in curated interaction databases

TRAPPC14 interacts with ADI1 (BioGRID) [PMID 33961781]; AGXT (IntAct/BioGRID) [PMID 32296183]; AMOTL2 (IntAct/BioGRID) [PMID 24255178]; APBA1 (BioGRID) [PMID 33961781]; ATG9A (BioGRID) [PMID 34369648]; BCL2L14 (IntAct/BioGRID) [PMID 26186194, 28514442, 30833792, 33961781]; CABS1 (IntAct/BioGRID) [PMID 26186194, 28514442, 33961781]; CYSRT1 (IntAct/BioGRID) [PMID 32296183]; GLB1 (IntAct/BioGRID) [PMID 28514442, 33961781]; GRAMD1B (IntAct/BioGRID) [PMID 28514442, 33961781]; HOXB6 (BioGRID) [PMID 33961781]; HUNK (BioGRID) [PMID 33961781]; ISCA1 (BioGRID) [PMID 33961781]; KANK4 (IntAct/BioGRID) [PMID 28514442, 33961781]; KCTD3 (IntAct/BioGRID) [PMID 28514442, 33961781]; KRTAP6-1 (IntAct/BioGRID) [PMID 32296183]; NBPF19 (BioGRID) [PMID 32296183]; NOTCH2NLA (BioGRID) [PMID 32296183]; NOTCH2NLC (IntAct) [PMID 32296183]; PTGR3 (IntAct/BioGRID) [PMID 28514442, 33961781]; RAB43 (BioGRID) [PMID 33961781]; RC3H2 (BioGRID) [PMID 30209976]; RUFY4 (BioGRID) [PMID 33961781]; SART1 (BioGRID) [PMID 33961781]; STMN4 (IntAct/BioGRID) [PMID 28514442, 33961781].
TRAPPC14 interacts with TESMIN (BioGRID) [PMID 33961781]; TGM1 (IntAct/BioGRID) [PMID 32296183]; TMEM50A (IntAct/BioGRID/HPRD) [PMID 16169070]; TRAPPC1 (IntAct/BioGRID) [PMID 28514442, 33961781]; TRAPPC2 (IntAct/BioGRID) [PMID 28514442, 33961781]; TRAPPC2B (IntAct/BioGRID) [PMID 28514442, 33961781]; TRAPPC2L (BioGRID) [PMID 33961781]; TRAPPC5 (IntAct/BioGRID) [PMID 28514442, 33961781]; VWC2 (IntAct/BioGRID) [PMID 32296183]; YWHAG (IntAct/BioGRID) [PMID 36931259]; YWHAH (IntAct/BioGRID) [PMID 36931259]; YWHAQ (IntAct) [PMID 28514442].